LAMTOR1 (Homo sapiens): relations recorded in MSigDB transcription factor motif sets

LAMTOR1 has its expression controlled by FOXN1; GATA4; MTF1; SREBF1; ZEB1.